Phenotype: absent neck
Species: Mus musculus
Database: Mouse Genome Informatics, Mammalian Phenotype annotations of single-gene genotypes
Description: absence of the part of body by which the head is connected to the trunk extending from the base of the cranium to the top of the shoulders
Identifier: MP:0012722
Parent terms: is a abnormal neck morphology

Genes whose perturbation gives this phenotype (1):
- crf25: crf25/crf25 PMID:12955145
